cytosolic ribosome (GO:0022626)
Drosophila melanogaster, FlyEnrichr library GO Cellular Component 2018

Set type: genes annotated to a Gene Ontology cellular component

Genes (111):
RpS3, RpS28a, RpL22-like, RpS15, RpL35, RpS13, RpL8, RpL6, RpL24, RpL41, RpL40, RpS17, RpL27A, RpS7, RpL10Ab, RpL21, RpL7-like, mRpS5, MCTS1, RpL4, Rack1, RpL5, RpL34b, RpS19a, RpS28b,
hoip, RpS27, RpS2, sta, RpL29, eIF2A, RpL26, RpS30, RpL10Aa, RpS18, mRpL1, LTV1, RpS15Ab, CG13096, RpL39, RpS23, RpS10b, RpS16, RpL27, RpS3A, RpL17, RpS4, RpL11, RpL7, RpS19b,
RpL30, CG6769, RpS9, RpS5a, RpL31, RpL3, RpL12, RpL34a, RpL23A, RpS11, RpS24, RpL35A, RpL13A, eIF2D, RpLP0, RpS28-like, RpS6, RpS25, RpS12, RpS8, RpS29, mRpS18C, RpLP0-like, RpL13, RpS20,
mRpS18A, RpL22, RpL37-1, RpL37A, RpL15, RpS14a, vnc, PEK, RpLP1, RpL9, RpL32, Surf6, RpS15Aa, RpL23, RpL18, RpL36A, RpL10, RpS14b, RpS26, NHP2, RpL18A, RpS21, Gcn2, RpL38, RpL14, RpS5b,
RpL28, RpL36, RpL24-like, RpL37-2, RpS10a, RpLP2, RpS27A, RpL7A, RpL19, CG5071
